positive regulation of mitotic nuclear division (GO:0045840)
Rattus norvegicus, miEAA, GO Annotations indirect mature

microRNAs (6):
- rno-miR-206-3p
- rno-miR-203a-3p
- rno-miR-34a-5p
- rno-miR-320-3p
- rno-miR-1-3p
- rno-miR-378a-3p
